microRNA set: NOSTRIN mediated eNOS trafficking
Species: Homo sapiens
Database: miEAA, miRPathDB Reactome mature

microRNAs (1):
hsa-miR-130a-3p
